Organism: Homo sapiens
Source: Harmonizome dataset Pathway Commons Protein-Protein Interactions
Set type: interacting protein
Association: protein-protein associations from low-throughput or high-throughput protein-protein interaction data
Measurement: association by data aggregation

Genes (21):
AXL, BCL10, CASK, CDK2, CDK4, IL15, IL2RB, IL2RG, IRS1, IRS2, JAK3, PIAS4, PIK3CA, PIK3CB, RCVRN, SHC1, SLA2, SOS1, SOS2, SYK, TRAF2

Gene set: IL15RA
interleukin 15 receptor, alpha. This gene encodes a cytokine receptor that specifically binds interleukin 15 (IL15) with high affinity. The receptors of IL15 and IL2 share two subunits, IL2R beta and IL2R gamma. This forms the basis of many overlapping biological activities of IL15 and IL2. The protein encoded by this gene is structurally related to IL2R alpha, an additional IL2-specific alpha subunit necessary for high affinity IL2 binding. Unlike IL2RA, IL15RA is capable of binding IL15 with high affinity independent of other subunits, which suggests distinct roles between IL15 and IL2. This receptor is reported to enhance cell proliferation and expression of apoptosis inhibitor BCL2L1/BCL2-XL and BCL2. Multiple alternatively spliced transcript variants of this gene have been reported.[provided by RefSeq, Apr 2010] (NCBI Entrez Gene Database, 3601)
Link: http://www.ncbi.nlm.nih.gov/gene/3601
